# cytoplasmic translation (GO:0002181)

Organism: Drosophila melanogaster
Source: FlyEnrichr library GO Biological Process GeneRIF Predicted zscore
Set type: genes predicted for the term from their co-expression with genes already linked to it

Genes (19):
Cap-D2, Cbp80, Cep135, Chro, CtBP, dlp, egg, Lam, pnut, pod1, pon, Prp40, pzg, rump, snRNP-U1-70K, Top2, wls, Wnt5, XNP
